Organism: Homo sapiens
Source: ChEA3 tissue library, adipose
Content: genes co-expressed with the factor in samples of this tissue

Co-expressed genes (300):
MYO5C, SHROOM4, CASP10, MRTFB, CFLAR, CEP112, KLHL3, ERG, SACK1F, PREX2, AFF1, ZNF704, TBC1D30, ABLIM1, FLT1, CD93, FUT1, DGKE, SECISBP2, SHE, MDM4, OGA, TRMT10B, STARD9, CEP68,
ZNF431, SEMA6A, DOCK9, PTPRB, TJP1, ITSN1, PELI2, NHSL2, ITSN2, RNF38, ADRB2, LRRC8C, RALGAPA2, PER3, EPB41L4A, CAPS2, ZSCAN30, NKTR, CCDC149, ARID4A, ARFGEF3, PECAM1, MOB3B, KIAA1671, TACC1,
SYBU, SOX5, MAGI1, WDFY2, NPIPB4, PRKCH, ZNF366, SMARCA2, LNX1, TMC7, PCM1, C2CD2, RBMS2, ODF2L, NCOA1, COL25A1, KDM7A, ABCC9, PHACTR4, TACR1, DENND11, MPHOSPH8, MTUS1, PAIP2B, CD2AP,
CEP95, GABPB2, POGZ, SV2B, SPARCL1, RBM28, NSD3, GOLGB1, CNTNAP3B, NCBP3, MPV17L, ZNF280D, ZNF33A, KLF8, YPEL1, KLF3, MCTP1, WNK1, SDR42E1, ARPIN, FRY, FAM117B, FGF13, DNM3, LRCH1,
GARRE1, TCF4, UBN2, ZNF7, ZFP14, AGO3, MYORG, ZNF33B, F8, OSBPL2, N4BP2L2, EBF1, GGA2, KALRN, SPEF2, EPB41L2, DSC2, ELK4, RBM25, SLC60A1, THSD7A, GPR155, KDM3B, BCL2, DMD,
ZNF789, ZNF662, SENP7, SYTL1, ATF7IP2, MGAT4A, KDM3A, UTRN, FOXJ3, NUP214, FAM47E, BAZ2B, KMT2E, BICRAL, GALR1, FIGN, TAL1, SP1, SLFN12L, RNF180, PKP4, PPP1R12B, MFSD6, AFDN, TAF8,
NFIB, ERICH1, HID1, CEP126, EEF2K, ZNF347, UACA, ELF2, CTNND1, DSG2, PARM1, MECOM, FNIP2, DMAC2L, SCN11A, LYST, NSRP1, FAM241A, CWF19L2, GATAD2B, NR2C2, ARHGAP21, REL, SH3D19, EFCAB14,
PPP1R13B, GBP4, ARHGEF6, FAM13A, DRC8, CCDC30, APBB2, SSBP2, SLC6A16, SASH1, NTRK2, LAMA3, ANKRD36B, SYNE2, ST8SIA4, MYCT1, B4GALNT2, ZNF519, KIF16B, FGD5, SCAND2P, ZNF160, WHAMMP3, YTHDC1, MARF1,
PTPRM, GGT6, ENOSF1, DYNC2I1, SIN3A, CFAP69, CYP4V2, KLHL6, GFOD2, GOLGA4, USF3, CCL28, ALPK1, SORBS1, ZHX2, PIK3CB, ZNF264, CENATAC, PPP1R9A, EFHC1, CREB5, ZNF875, BMPR2, MLLT10, JAM2,
ZNF493, PER2, A2M, DIAPH2, SRSF4, RILPL2, CCDC186, DICER1, KMT2A, CACHD1, PCDHB16, TSHZ2, RBBP6, NRG4, ZNF677, GAB1, KCNC4, ELMO1, SLC7A2, PCF11, COBLL1, CDS2, CCDC125, A1CF, ADGRF5,
MAP2, ABCA5, CATSPERB, KSR1, POU2F1, ZNF471, CCDC66, RABGAP1L, TCEANC2, MTMR12, TENM1, FAM184A, PRDM2, DDX17, KANSL1L, ANKRD12, CHDH, SIK2, SEC14L1, USP13, PTPN3, BTG2, KDR, KANSL1, RMND5A,
ALG13, DMTF1, CCSER1, NASP, GPRASP1, ANO2, GHR, THSD7B, INO80D, HEYL, SH3YL1, HYKK, LTO1, FRYL, CYB5R4, SPDYE16, AKR1B15, FBXO25, EPAS1, CYB5R5, EMCN, ITGA1, TNRC6A, KANSL3, WHAMMP2

Transcription factor: NR5A2 (nuclear receptor subfamily 5 group A member 2)
